Disease: hearing loss, autosomal recessive 107
Species: Homo sapiens
Database: GenCC gene-disease validity submissions
Identifier: MONDO:0033199

Genes (1):
- WBP2 (WW domain binding protein 2): limited (unknown, Labcorp Genetics (formerly Invitae)) PMID:26881968; moderate (autosomal recessive, PanelApp Australia) PMID:26881968
